Gene list: microtubule (GO:0005874)
Species: Caenorhabditis elegans
Database: WormEnrichr library GO Cellular Component AutoRIF Predicted zscore
Set type: genes predicted for the term from their co-expression with genes already linked to it

Genes (200):
ama-1, ani-1, apc-1, apc-17, apr-1, arid-1, athp-1, athp-2, atm-1, attf-3, B0511.12, bltp-2, bris-1, C32D5.10, C50F2.2, cam-1, cbp-1, ceh-44, cfp-1, cip-2A, citk-2, clk-2, cls-2, cmtr-1, cnk-1,
coh-1, cpsf-1, crml-1, csk-1, D1044.6, daf-2, dcap-2, depd-5, dgk-4, dip-2, dna-2, dock-11, dog-1, dpy-28, duo-1, eel-1, efa-6, egg-6, egl-27, emb-5, F23H11.2, F26F2.7, F41H10.3, F54B3.1, F56C9.10,
fnip-2, fzr-1, gap-3, gcn-2, gei-6, gex-3, gldr-2, glp-1, gsox-1, hcp-1, hecd-1, him-1, hmp-2, hrpu-1, hum-2, icp-1, ing-3, ints-2, isw-1, jmjd-2, K12D12.5, kin-4, klp-19, lat-1, let-363,
let-526, let-711, let-765, let-99, lex-1, lin-13, lin-36, lin-49, lin-5, lst-6, M01B12.4, M04F3.5, maco-1, mask-1, mcd-1, mcm-2, mel-28, mep-1, met-2, mig-38, mip-2, morc-1, mrck-1, mtm-3, mtm-6,
nhl-2, nmy-2, npp-10, npp-14, npp-21, npp-3, npp-6, npp-7, npp-8, par-3, par-4, phkb-1, pid-5, pis-1, plx-1, pold-1, pole-1, ppm-1.D, pqe-1, pqn-20, pqn-59, pqn-65, pqn-87, prp-8, rbc-2,
rbm-26, rga-3, rga-4, rgr-1, rict-1, rig-4, rin-1, rod-1, rpi-2, rrf-3, rsa-2, sam-10, sas-1, sax-2, sax-7, scc-1, scc-2, scc-3, set-16, set-9, sftb-1, sin-3, sinh-1, smc-3, smc-4,
smc-6, smgl-2, smk-1, snf-6, snrp-200, spr-5, spt-5, srgp-1, ssl-1, sumv-1, sup-17, sur-2, T24B8.7, taf-1, taf-2, tam-1, ten-1, tim-1, tlk-1, tol-1, top-2, tra-2, trcs-2, trpp-9, trr-1,
tsct-2, ubr-5, ulp-2, unc-26, unc-40, unc-71, vab-1, viln-1, vps-15, vps-50, W04A8.6, wnk-1, xpo-1, Y48G1C.8, Y50D7A.8, Y53F4B.9, Y75B8A.13, Y77E11A.7, Y79H2A.3, zfp-1, ZK524.4, ZK688.5, znf-236, ztf-20, zyg-9
